Organism: Schizosaccharomyces pombe
Source: Gene Ontology annotations
Aspect: molecular function
Evidence codes: IDA direct assay

Genes annotated directly (1):
- puf3 (pumilio family RNA-binding protein Puf3): enables, IDA PMID:41184513

Further genes annotated to more specific terms (2):
mug161 zfs1

GO term: ribonuclease activator activity
Binds to and increases the activity of a ribonuclease.
Identifier: GO:0170054
Synonyms: RNA nuclease activator activity
Parent terms: is a nuclease activator activity
Child terms with annotated genes: exoribonuclease activator activity (1); RNA lariat debranching enzyme activator activity (1)
